X-linked cone-rod dystrophy 3
Drosophila melanogaster, Alliance of Genome Resources disease annotations

A cone-rod dystrophy that has material basis in mutation in the CACNA1F gene on chromosome Xp11.

Identifier: DOID:0111007
Synonyms: CORDX3
Parent terms: is a cone-rod dystrophy; is a X-linked recessive disease
Evidence codes: IEA electronic annotation

Associated genes (1):
- Ca-alpha1D (Ca[2+]-channel protein alpha[[1]] subunit D): implicated via orthology, IEA based on CACNA1F (Hsa)
